# macromolecule transmembrane transporter activity (GO:0022884)

Organism: Saccharomyces cerevisiae
Source: YeastEnrichr library GO Molecular Function 2018
Set type: genes annotated to a Gene Ontology molecular function

Genes (19):
- BCS1 (bifunctional AAA family ATPase chaperone/translocase BCS1)
- SAM50 (SAM complex subunit SAM50)
- SEC61 (translocon subunit SEC61)
- SSH1 (Ssh1p)
- TIM12 (Tim12p)
- TIM17 (protein transporter TIM17)
- TIM18 (Tim18p)
- TIM22 (translocation channel protein TIM22)
- TIM23 (protein transporter TIM23)
- TIM50 (protein translocase subunit TIM50)
- TIM54 (Tim22-complex subunit TIM54)
- TOM20 (TOM complex receptor protein TOM20)
- TOM22 (Tom22p)
- TOM40 (TOM complex pore protein TOM40)
- TOM5 (Tom5p)
- TOM6 (Tom6p)
- TOM7 (Tom7p)
- TOM70 (protein channel TOM70)
- TOM71 (protein channel TOM71)
